Wolf-Hirschhorn syndrome
Homo sapiens, Rat Genome Database disease ontology annotations

A chromosomal deletion syndrome that is characterized by distinct craniofacial features, hypotonia and intellectual disability and has material basis in a hemizygous deletion of chromosome 4p16.3.

Identifier: DOID:0050460
Synonyms: 4p deletion syndrome; 4P PARTIAL MONOSOMY SYNDROME; 4p- Syndrome; CHROMOSOME 4p16.3 DELETION SYNDROME; chromosome 4p deletion syndrome; Chromosome 4p Monosomy
Parent terms: is a chromosomal deletion syndrome; is a Multiple Abnormalities
Evidence codes: EXP inferred from experiment; IAGP association of genotype and phenotype; ISS sequence or structural similarity

Genes annotated directly (6):
- FGFRL1 (fibroblast growth factor receptor like 1): EXP from CTD; IAGP from ClinVar PMID:25741868; ISS from MouseDO
- MSX1 (msh homeobox 1): EXP from CTD PMID:14630905
- CTBP1 (C-terminal binding protein 1): EXP from CTD; IAGP from ClinVar PMID:25741868
- LETM1 (leucine zipper and EF-hand containing transmembrane protein 1): EXP from CTD PMID:14706454
- CPLX1 (complexin 1): EXP from CTD
- NSD2 (nuclear receptor binding SET domain protein 2): EXP from CTD PMID:24874954; IAGP from ClinVar PMID:11252005; IAGP from ClinVar PMID:25741868; 2 more
